GO term: tetrapyrrole metabolic process
Species: Drosophila melanogaster
Database: Gene Ontology annotations
Description: The chemical reactions and pathways involving tetrapyrroles, natural pigments containing four pyrrole rings joined by one-carbon units linking position 2 of one pyrrole ring to position 5 of the next.
Identifier: GO:0033013
Synonyms: tetrapyrrole metabolism
Parent terms: is a metabolic process
Child terms with annotated genes: porphyrin-containing compound metabolic process (15); cobalamin metabolic process (2); tetrapyrrole biosynthetic process (14); tetrapyrrole catabolic process (1)
Aspect: biological process
Evidence codes: IEA electronic annotation

Genes annotated directly (1):
- Tspo (Translocator protein): involved in, IEA

Further genes annotated to more specific terms (17):
Alas, CG12118, CG3803, CG42556, CG5532, Coprox, Cox10, FeCH, fh, HisT, Hmbs, Ho, Pbgs, Ppox, Urod, Uros1, Uros2
